Organism: Rattus norvegicus
Source: miEAA, miRBase Seed family mature

microRNAs (2):
- rno-miR-653-3p
- rno-miR-181b-2-3p

microRNA set: UCACUGG
